Microcephaly
Homo sapiens, Enrichr library Rare Diseases AutoRIF ARCHS4 Predictions

Set type: genes associated with a disease
Resource: https://amp.pharm.mssm.edu/geneshot/

Genes (200):
QSER1, DYNC1H1, CKAP2L, SYNCRIP, ZNF207, TOP2A, INCENP, CHML, HAUS6, TOPBP1, UTP20, RACGAP1, NCAPD3, UGGT1, NUSAP1, TCERG1, CIT, SUPT16H, SMARCC1, DIAPH3, ASPM, CKAP2, SMC4, NCAPD2, NOLC1,
USP24, DDX21, ILF3, BRCA2, IPO5, ESPL1, NUP58, PANK3, DDX11, FOXM1, DHX15, MCM7, CSE1L, POLE, BRCA1, MKI67, IARS1, CBX5, SF3B3, NONO, MTOR, MCM10, ARHGAP11A, CTPS1, SFPQ,
ECT2, ABCE1, FANCD2, KIF20A, G3BP1, CAPRIN1, XPO5, URB1, MCM3, ASCC3, KIF20B, XRCC2, LARP1, ATAD2, CCNA2, CEP350, RAD51AP1, ALMS1, MELK, SMC2, TPX2, POLA1, SMG1, HNRNPA2B1, NCAPG2,
FANCI, UBR5, PRPF8, KIFC1, TCF20, NCAPH, CDC25A, TTF2, BIRC6, XPOT, KNTC1, SMC1A, PRC1, PARP1, TRRAP, CEP55, WDHD1, CENPF, MMS22L, UBR4, KIF11, MED13, KIF15, BUB1, KIF4A,
HUWE1, FBXO5, EXO1, POLQ, RNF169, NCAPG, RIF1, CIP2A, PRKDC, CAD, ANLN, NUP205, MDN1, KPNB1, NUF2, RRM2, MCM4, LMNB1, FUBP1, NUP98, ATAD5, NUP50, HEATR1, TMPO, CEP192,
DHX9, XRCC5, TPR, RAD21, HCFC1, PPP6R3, SMC3, NSD2, RBM12, HERC2, RRM1, NUP155, CCNB1, KIF2C, SPAG5, EPRS1, SRSF10, MCM8, CDC25C, GEN1, RANBP2, WAPL, HJURP, DEPDC1, AHCTF1,
PLK4, CNOT1, SACS, GCN1, CCDC14, XPO1, RBM15, EIF3A, NDC1, BUB1B, CENPE, PAICS, ORC1, TNPO1, CDCA5, ARHGAP11B, NUFIP2, LRPPRC, RFWD3, CHD4, KIF14, NSD1, USP37, IQGAP3, NEMP1,
DTL, CKAP5, KPNA2, STIL, NUP153, KIF23, IPO7, MGA, ANAPC1, BAZ1B, NUP188, HNRNPU, TICRR, CDCA2, TASOR2, CCNF, PCNT, BLM, MACF1, TTK, LARP4, SHCBP1, YLPM1, ICE1, TRIP12
